LRAT (Homo sapiens): relations recorded in curated interaction databases

LRAT interacts with BLCAP (IntAct/BioGRID) [PMID 32296183]; HSD17B13 (IntAct/BioGRID) [PMID 32296183]; NME2P1 (IntAct/BioGRID) [PMID 26186194, 28514442, 33961781]; RBP1 (HPRD) [PMID 1322170]; RBP2 (HPRD) [PMID 1322170]; TMEM31 (BioGRID) [PMID 32296183]; TMX2 (IntAct/BioGRID) [PMID 32296183].